# GTEx Heart 20-29 vs 50-59

Organism: Homo sapiens
Source: Harmonizome dataset GTEx Tissue-Specific Aging Signatures
Set type: tissue sample
Association: gene-tissue sample associations by differential expression of gene across tissue samples
Measurement: gene expression by RNA-seq

aging signature described by "GTEx [Tissue] [Background Age] vs [Sample Age]" (Genotype Tissue Expression)

Increased expression (250):
EDA2R, PTCHD4, DDB2, GRAMD1C, MIR34AHG, DHRS3, EPOR, ING5, LMCD1-AS1, TNS2, ABTB1, SYCE2, DVL2, KAT2A, SPATA18, CCDC102A, TMEM63A, RGL3, FMO3, LINC00174, CDAN1, CDK5RAP3, POLE, PAN2, STAG3,
TSNAXIP1, YPEL3, PDIA2, SCARB1, PROCA1, USP40, METTL25B, ANKZF1, SORBS3, BRAT1, CDKN2C, TNFSF12, GRB10, ZDHHC8, C2orf92, NLRP1, CST3, ELMOD3, LMO3, NXF3, D2HGDH, ARL6IP6, SPACA9, ENO2, RNF44,
SNAI3-AS1, MYL5, CNNM3, MRNIP, HPS4, MAX, FBF1, NUMA1, MEF2C-AS1, HDAC6, LINC02696, TTC28-AS1, VIT, RPH3AL-AS1, ATG13, FXYD2, KIFC2, MRI1, PPFIBP2, NMRK1, RFX1, MAN1B1, EZH1, TYSND1, BAIAP2,
WNT6, FMO2, HSD17B14, CAPS, RBM5, PIK3IP1, CUL9, SNRNP70, NME3, NR1H3, BSDC1, MYO15B, IRF2BP2, LRP5, GHDC, DNASE1L3, KIF23-AS1, RABL2A, TBC1D17, STAT2, PRELP, MCM7, ANKRD37, INTS6-AS1, CTC1,
TLR9, ZNF630, XPC, SELENOO, MSANTD7, LIPH, MLLT6, SLC38A6, PLCG1, IRF3, RAPGEF3, AGAP3, IFT140, SHBG, HEXD, PLA2G4B, PC, PLEKHA6, RABL2B, PRCD, FAXDC2, ODAD3, FAM229A, RXRG, LENG8,
FZD10-AS1, DNAL4, IFT172, ABCA6, RADIL, PAAF1, CLK1, ZNF497, STXBP1, PTCH2, NISCH, DAAM2-AS1, PCDHB9, RAD51-AS1, PDE2A, KDSR-DT, FLT3LG, FRMD4B, RAB24, SMCO3, PHF1, IDUA, CSK, SH2B1, FAM117B,
RNF213, ACAP3, PHF21B, GNPTG, GIGYF1, TCEA2, GDF15, RCCD1, ARHGEF28, HHIP-AS1, LINC01410, TK2, CDK3, SRSF5, TNFRSF14, ADH1B, GATAD1, DUT, POLM, HSF4, DNAH1, MCF2, LUC7L3, RPS4XP16, PER1,
USP21, TSSK3, MLPH, PLEKHH2, MAGI2-AS3, CLSTN1, ZNF577, PNISR, TNS3, ZNF358, DPH7, HERC5, THBS3-AS1, ZNF76, COL24A1, NEIL1, LRRK2, OCEL1, IQCH-AS1, TRIM22, TRAF1, PALM, ZNF771, UBA7, INF2,
TBX19, RNASEH2C, ADAMTS10, SPSB3, ZNF862, SLC68A1, FIRRM, PPM1M, SLC26A11, LOC107985433, ACBD4, PIDD1, C19orf73, RECQL5, WDR27, PRKRIP1, LEMD2, MZF1, ZSWIM8, ZNF775, LINC00310, FCHSD1, PKDCC, TUBGCP6, GAS6,
HTRA3, DLL1, CCDC88B, UACA, ALOX12-AS1, HEIH, UBQLNL, RNF166, LZTS2, LRRC37A17P, GRIPAP1, SAXO4, UPF3A, PARP6, CDK9, ZNF575, MIR210HG, PPP1R3E, LGI4, SLC38A10, SSH3, NINJ2-AS1, BTBD2, CXXC1, UAP1L1

Decreased expression (249):
ABTB3, CDC42, EIF4E2, TUSC3, EIF3M, PPP2CA, MAP1LC3B, ELOC, MAPK1IP1L, GLRX3, TIPRL, SSR3, TAF9B, AGFG1, CALM2, SH3GLB1, NSF, OCIAD2, VAPA, GBE1, UGP2, TMEM70, VPS29, SRP72, PSMB2,
PSME3, STRAP, TFG, UBE2N, USP14, UCHL3, CYRIB, DIABLO, SMIM12, LYPLA1, TUBA1C, KLHL41, MRPL3, PFN2, RAB2A, DCAF13, MRPS10, MTMR9, EIF4G2, MRPL47, ACTR10, MET, PAICS, CLIC4, PSMC4,
SLC16A1, PSMA5, ETNPPL, CCT8, ATXN10, PREP, SYAP1, GYG1, UBE2E1, AAGAB, LLPH, TOMM70, PSMD12, RPL10P7, CDV3, UTP11, CXADR, SERBP1, ATP2B4, HOPX, AIMP1, FAM177A1, FCMR, BCAP29, XRCC5,
ABCD3, RAD9B, RNF139, TATDN1, UBE2A, RPF1, PDSS1, PDLIM5, EIF3J, VAMP7, CHMP4B, RABL3, LPCAT3, VTA1, METAP2, CIAPIN1, NDFIP2, PPA1, TIMM17A, FHL1, ADSL, CFL2, CAMK2D, SSBP1, GART,
SLC35F5, EREG, DNAJA4, AKTIP, MAP1LC3B2, YME1L1, DNM1L, OLA1, RAB18, IARS1, G3BP2, CHAC2, EIF2S1, SNX4, YWHAQ, MRFAP1, MYPN, LUZP1, NIBAN1, PPP2R5E, PA2G4, HAT1, NARS1, ATF6, KTI12,
PLEKHB2, PYROXD1, RAB10, MAP2K4, FARSB, AP1S2, USP38, MTPAP, SBDS, RAB5A, PSMA2, NAA20, PSMA3, DYNC1I2, TP53INP2, PCYT1A, CALM3, POLE3, BMS1, RAN, TSLIG3A, POLR1F, UTP14A, IMPA1, RABGGTB,
DAP3, MMADHC, GTF2A2, MIEF1, KIFBP, MOB4, CD164, IPO7, PSMA1, CYB5B, NAA50, CCT2, XIRP1, MRPL15, GSPT1, CAPZA2, KCTD9, RANBP6, HPRT1, TES, NGLY1, RTL8B, ARL8B, MIOS, ACOT9,
DHX9, AP2B1, TSLIG3B, CDC37L1, SSB, SUB1, PDPN, UBXN2A, STRIP2, CSNK2A1, TIMM23, MRPS22, ANXA7, MICU2, GSK3B, DCUN1D5, CDC27, DCTN4, MRPL35, RPL7L1, HBS1L, MRPS35, TRMT10C, SEPHS2, TSPYL5,
ATG3, MARVELD2, ILF2, MARCHF5, IPO5, WDR82, TXNDC9, PPP1R8, TTC19, MPHOSPH10, CCT6A, SLC25A44, SNX6, MELTF, COQ10B, THUMPD3, DDX1, DAZAP2, NUTF2, YTHDF2, FASTKD2, PCGF5, ETF1, NUP155, MAGT1,
SYNGR3, TRIM44, LGALS8, MAPRE1, ANK3, CSRP3, RAB11A, REEP5, BOLA2, CDC5L, STBD1, SLC16A10, ARMC8, PSMG1, GLO1, RRAGC, YWHAG, CHD4, MTRF1L, PLAA, PXYLP1, GDI2, YWHAE, DDX52
